Transcription factor: ZNF98 (zinc finger protein 98)
Species: Homo sapiens
Database: ChEA3 tissue library, upper GI
Content: genes co-expressed with the factor in samples of this tissue

Co-expressed genes (300):
MTND4P26, VN1R12P, STRADBP1, AP000949.1, DSCR8, CUBNP2, FAM90A3, FAM90A18, FAM90A19, FAM90A16, FAM90A9, FAM90A14, FAM90A5, PTTG3P, FAM90A15, RP11-613C6.4, TSHB, INSM2, HNRNPA1P2, MAGEB16, RP11-374M1.10, RPS24P7, RP11-751K21.1, CICP9, GLIPR1L1,
CTB-85P21.1, CBY2, INS-IGF2, CTSLP8, CXXC1P1, RYKP1, ZNF492, RP11-356M20.2, RP11-383G10.3, UBE2CP1, RPS2P39, PPP1R8P1, DIRC1, PRAMEF14, LRRC74A, AC004754.3, RP11-161H23.10, CKS2, MKRN5P, ARL6IP1, RP11-228G3.1, RP13-347D8.7, RAG1, IL12A, RP11-166J5.1,
TRIM59, RP11-1099M24.8, HNRNPA1P36, RPL36AP13, CENPF, RUMY4, OR1J1, RPL29P3, RP11-187C18.3, TMEM177, MCRIP2P1, AC003006.7, PTTG1, NPY6RP, HMGB2, ZNF749, RP11-241F15.10, TNFSF4, RPS14P8, ZNF805, AC012671.2, AL645728.1, RP11-490K7.1, C16orf86, POTEB3,
TMEM161BP1, EFCAB12, CDKN3, RP11-420H19.3, FGF20, SLC35H1, UBE2C, SRMP2, PABPC1P4, CFAP144P1, RPS20P24, ANKRD30A, DDI2, PPIAL4A, GYPE, RP11-404O13.4, RP3-347M6.1, IFT140, RPL21P6, FCRL1, SCO1, CALHM4, RP11-343B5.1, HBE1, FAM153A,
CLECL1, RP11-306I1.1, KIF2C, RP11-574K11.27, C19orf25, RP11-640M9.4, ACTG1P18, ERVV-1, CERT1, RP11-164A6.1, RP5-827A12.2, KIF20A, AC005730.2, WDR62, NF1P10, PLCH1, RP1-102G20.2, HJURP, ADAM7, RP11-856M7.8, PDYN, POTEH, CELF3, TECRP1, HBZ,
BTG3P1, CRYBB3, MTND4P13, CCNB1, RP11-293K19.1, RP11-508N22.6, NIPA1, KRTCAP2, ZNF680, RP11-831H9.11, CCDC200, LRRC37A9P, AC084290.2, OR4F28P, SUCLG2P2, RPS4XP23, CCNA2, RP5-1087E8.2, KIF18A, OR4Q1P, PRC1, TCEANC2, RP11-481K16.2, RPL23AP35, RP11-153M3.1,
FAM238B, RARRES2P10, RP11-451F20.1, RPS10P20, CCDC167, PRSS54, FRG1HP, LGALS1, SPMIP4, ZDHHC1, TOP2A, ZNF20, ZNF732, RP11-476B13.2, CTD-2561J22.2, TERB1, PDE6C, MTDH, WSB1, NDUFS6, SYT10, SMC4, IVD, EBF1, RP11-383J24.2,
ATP6AP1, ZSCAN18, MAD2L1, CIROZ, TROAP, PCGF3, CCNB2, DEPDC1, RPL18AP3, GCNA, MARCHF1, CASKIN1, NUP58, WNT5B, RP1-95L4.4, CDCA3, CKS1B, RP11-815I9.5, AC005300.5, CRYGN, GTSE1, RP11-479I16.2, RP11-420K14.2, SNRPEP5, MTCO3P21,
RPL36AP40, ARHGAP42P1, DCPH1, TNFRSF25, LRRC52, ARF4P2, ZCRB1, KIAA0319L, CENPE, RCOR2, EXOSC9, SGO2, RPS2P6, HAUS7, DLG1, HSPA13, MTCYBP7, RPSAP49, TBR1, RP11-334L9.1, AP000275.65, ATP5MC2P1, CACNA2D3, SHCBP1, RP11-488L18.6,
HBZP1, AC010677.5, CKAP2, WFIKKN2, HSPE1P4, UBE2Q2P4Y, UBE2Q2P5Y, PNMA6A, SLC27A3, TPRKB, RP13-580B18.1, TMEM237, RP3-455J7.3, PKLR, ARMC8P1, DENND2A, RP11-404K5.2, AL136097.1, STS, RP11-326A13.3, NCDN, ANO4, LYPLAL1, CRIPAK, APRT,
THRAP3P1, FAM120B, KCNC1, HYI, VDAC3, SLC47A1P1, CCNK, UBB, RPL29P12, PCDHGA8, ARHGAP30, SNRNP48, PRKD1, MORF4L1P1, ACTR6, NYNRIN, NRL, CCDC22, H1-1, SLC25A16, ZPBP, ZNF850, MOG, RP11-308D16.2, LRRC37A7P,
RRP15, SYK, NFE2L3P1, LIN28B, C11orf98, POLE4, CHRNB1, PCDHGB9P, ATP5F1AP7, FAM221B, WAC, AC069257.6, RP11-545M17.3, KRT18P2, ARL5AP2, FTH1P5, CHKB, HINFP, RNF121, ATP23, FZD3, ADAMTS7, RPL5P12, P2RX6P, RP11-215P8.1
